Compound: CL-203080
Species: Homo sapiens
Database: Probes & Drugs

Targets (16):
- RAB9A (RAB9A, member RAS oncogene family): biochemical pActivity 5.6
- RAD51 (RAD51 recombinase): biochemical pActivity 5.15
- SAE1 (SUMO1 activating enzyme subunit 1): biochemical pActivity 5.6
- POLB (DNA polymerase beta): biochemical pActivity 5.1
- DNAB: biochemical pActivity 5.06
- CACNA1B (calcium voltage-gated channel subunit alpha1 B): biochemical pActivity 5.26
- RORC (RAR related orphan receptor C): biochemical pActivity 6.65
- APBA1 (amyloid beta precursor protein binding family A member 1): biochemical pActivity 5.26
- APAF1 (apoptotic peptidase activating factor 1): biochemical pActivity 4.8
- NSD2 (nuclear receptor binding SET domain protein 2): biochemical pActivity 5.28
- UBA2 (ubiquitin like modifier activating enzyme 2): biochemical pActivity 5.6
- POS-1: biochemical pActivity 5.1
- NPC1 (NPC intracellular cholesterol transporter 1): biochemical pActivity 5.55
- TGR: biochemical pActivity 5.4
- MEX-5: biochemical pActivity 5.11
- PHKA2 (phosphorylase kinase regulatory subunit alpha 2): biochemical pActivity 4.5
